# autosomal dominant distal hereditary motor neuronopathy 15

Organism: Xenopus tropicalis
Source: Alliance of Genome Resources disease annotations
Evidence codes: IEA electronic annotation

An autosomal dominant distal hereditary motor neuronopathy that is characterized by adult onset of slowly progressive distal weakness and atrophy of the lower limbs associated with absent reflexes and that has material basis in heterozygous mutation in the BAG3 gene on chromosome 10q26.

Associated genes (1):
- bag3 (BAG cochaperone 3): implicated via orthology, IEA based on BAG3 (Hsa)

Identifier: DOID:0051042
Synonyms: HMND15; NEUROPATHY, DISTAL HEREDITARY MOTOR, AUTOSOMAL DOMINANT 15
Parent terms: is a autosomal dominant distal hereditary motor neuronopathy
